Organism: Homo sapiens
Source: Enrichr library Rummagene kinases
Set type: gene sets mined from supplementary tables of open-access papers
Resource: https://rummagene.com/

Genes (811):
TOMM20, UQCC4, MRPL33, PCCA, COQ9, MTHFD2, TOMM70, HINT1, ETFB, MRPS18B, AMACR, MRPL53, UQCRHL, SHMT2, BCKDHB, CPOX, LRPPRC, MRPL27, CYB5R3, PPAT, MTHFS, GSTO1, MRPL28, LACTB2, GCDH,
ECH1, NDUFV3, STX17, CMC1, SLC25A21, NLN, SARS2, DBT, ROMO1, FUNDC2, GAPDH, MRPL55, MRPL38, NFS1, ACAA1, ACSL1, SIRT3, PDHB, TXNRD1, TXNDC12, BLOC1S1, COX15, NDUFA2, SUCLG2, GSR,
NDUFB7, SLC25A4, ACACA, SLC25A10, PRDX6, TXNRD2, YBEY, TOMM40L, SIRT5, PLPBP, SCO1, SDHAF1, PTPMT1, RMDN3, PEX11B, NIPSNAP2, IDH3B, HADHB, RMND1, LYPLAL1, COX17, TIMM8A, CYB5B, ACAA2, GLRX2,
ATP5MJ, OXNAD1, CCDC90B, GLS, ATP5F1D, IARS2, SLC25A24, HIBADH, LIPT1, BAX, SMDT1, PCK2, SYNJ2BP, RHOT2, ATAD3C, MPST, GATC, TARS2, PYCR2, IVD, MTO1, OCIAD2, TRMT1, DLST, DNAJC30,
CHCHD10, RDH11, ECI2, ALDH3A2, GCAT, PHYH, COX16, ECSIT, MRRF, FARS2, EFHD1, HADHA, FTH1, DARS2, GTPBP3, MTPAP, PSMA6, NDUFV1, MRPL45, MRPL20, PDK1, MFN1, FDPS, BOLA3, QRSL1,
ATP5PB, ETFA, DUT, AK4P3, TDRKH, MTX2, MRPL16, PTGR3, RTN4IP1, OGDH, GNG5, FAHD2B, ALAS1, SLC25A32, ATP5PD, DUS2, HSD17B4, SFXN1, SDR39U1, CLPB, TARS1, SLC25A13, AKR7A2, CMC2, XPNPEP3,
MTG1, DTYMK, CRAT, NDUFAF4, MTCH2, HTRA2, PDSS1, SDHB, AASS, SNAP29, MECR, DBI, TRUB2, RAB24, MT-ND4, NDUFB5, ATP5MG, TEFM, NDUFS8, ABAT, ARL1, SPTLC2, POLRMT, NME4, NIF3L1,
AFG3L2, MRM2, MT-ND2, ACLY, COQ4, ACSL4, ALDH18A1, MRPL49, OMA1, MGST3, LONP2, TOMM40, FOXRED1, MTERF1, ATP5PO, MYG1, MRPL10, GUK1, COA6, AARS2, HK2, LARS2, MRPL44, FKBP8, ECHDC1,
TMEM126A, GHITM, CRYZ, COQ8A, MTIF3, COA5, MACROD1, ACADS, ALDH2, DLD, TRNT1, FAM185A, PAICS, PARL, ACSF3, SCCPDH, PARS2, PI4KA, DHTKD1, COX7A2P2, MRPL19, ATP5MK, C1QBP, SLC25A25, TIMM10,
CLIC4, NDUFAF6, MRPL4, MUL1, HSDL2, RARS2, GFM1, MRPS5, FASTKD2, ATP5IF1, MRPS11, COQ6, MT-CO1, BAK1, NT5DC3, SSBP1, CKMT1B, KGD4, ATP5MGL, PDK2, VDAC2, STOML2, NFU1, CHCHD4, MRPL40,
NDUFAF1, PCCB, MT-CO3, PRDX4, SLC25A5, ALKBH1, AKAP1, ACOT7, CCDC51, HEBP1, MTFR1, MIMS1, CPT1A, TIMM44, MRPS2, PAM16, SLC25A19, AK2, MRPL58, GPT2, GRPEL2, AK3, MRPL3, DGLUCY, MRPS34,
COA3, ATAD3B, GFER, MRPL23, ABCB10, ALDH4A1, MT-ND5, PLGRKT, MRPS21, PYCR1, GPX1, ALDH9A1, MRPS18C, RPL35A, TIMM29, UQCR10, GADD45GIP1, MRPL32, ACAT1, MTIF2, AGK, GNG5B, MRPL42, NAXE, TRIT1,
LYRM2, EARS2, SUCLA2, SLC25A3, MRPS35, ISCU, TAMM41, COASY, TIMM50, ACAD11, ATAD1, COQ7, CLYBL, SDHC, MCAT, ECI1, CHCHD3, KYAT3, IDH1, TWNK, MRPL50, GPAM, TRMU, DHX30, MRPL43,
ALDH5A1, BCS1L, MRPL22, TIMMDC1, NDUFA3, RIDA, COXFA4, SFXN2, GLOD4, NDUFA5, GRPEL1, MRPS24, MRPL51, ABCF2-H2BK1, RPL34, PTGES2, ATP5F1C, COX6C, MRPS26, ABCB7, GTPBP6, MRPS15, MRPS23, MDH2, RPUSD3,
MRPL17, KARS1, MPC2, DCXR, HINT3, MTHFD1, RPS14, HCCS, SELENOO, BCL2L13, GUF1, THEM4, NIPSNAP3A, TPI1, POLG2, MLYCD, MDH1, MTRF1L, MRPS27, AGPAT5, GOT2, AK4, YME1L1, RCC1L, PPWD1,
DAP3, DHODH, MRPS33, HTATIP2, SLC30A9, OAT, LYRM7, ACADVL, MRPS6, MRPS12, ACP6, SLC25A15, NDUFA13, DHCR24, MRPL2, RNH1, NDUFB9, GPX4, HDHD3, DIABLO, NDUFAF7, HSCB, DDX28, MCUB, TRIAP1,
TFB1M, SLIRP, COX7A2L, LYPLA1, FAM162A, NDUFS4, PITRM1, TIMM21, TXN2, MRPS18A, PGAM5, OXCT1, BNIP3L, ACADSB, TTC19, SLC25A36, MRPS22, FAHD1, TOMM5, CHCHD1, MT-ATP8, L2HGDH, NME6, CLPP, MRPL39,
RSAD1, COX19, TMLHE, TST, RPS15A, SLC16A1, NME3, MIEF1, CROT, PMPCA, ACOX1, SLC25A1, P4HB, IBA57, POLDIP2, DMAC2L, SND1, HSD17B8, NUDT8, NDUFS5, NIPSNAP1, MT-ND1, MRPL13, CHCHD6, ETFDH,
PNPO, NDUFA9, ARG2, DNM1L, GLRX5, COQ5, CLPX, AUH, FASN, MRPL12, NDUFS1, UQCRQ, LETMD1, LYRM4, ACAD8, IDH3A, DLAT, COX7A2, PUS1, SLC25A11, FASTKD5, COA7, AKR7L, FDXR, HSPD1,
SDHAF2, UQCRH, D2HGDH, MRPL34, NUDT5, PTCD3, NDUFS6, IDE, PTCD1, RAB35, SURF1, CCT7, FKBP10, GRHPR, COQ3, AKR7A3, OXSM, HAGH, CYB5A, ACAD9, PPA2, TFAM, MARS2, DMAC2, MGME1,
COX4I1, APOO, TMEM11, PDHX, LACTB, LETM1, RHOT1, NOA1, MRPS17, FECH, DNAJC11, BCL2L1, MRPL9, MMUT, ACSS1, PPTC7, MRPS10, ATP5PF, RDH14, MSRA, APOOL, NDUFV2, MSRB2, DCAKD, ISCA2,
HINT2, SPR, LIAS, PREPL, CARS2, TMEM70, MRPL15, SLC25A20, SLC25A12, GCSH, ARMC10, MRPL54, NDUFB11, MIPEP, ECHS1, SPG7, MCCC2, ATAD3A, TYSND1, UQCC1, MICU1, COX8A, NDUFB3, SCO2, METTL15P1,
ABHD11, CISD1, NDUFB8, WARS2, PNPT1, MRPS9, ATP5MF, POLG, HSD17B10, DDAH1, NUBPL, MFN2, FLAD1, RPL10A, DNAJA3, UQCC2, NDUFA12, MT-ATP6, MRPS7, PHB1, YARS2, ARL2, PARK7, SLC25A30, ABCD3,
NDUFAF3, TSFM, PXMP2, PCBD2, NDUFAF5, RAB32, SDHA, PRDX2, MT-CO2, RPUSD4, SQOR, REXO2, CS, PDP1, ATP5F1B, MTX1, MFF, TMEM205, MMAB, RARS1, COMT, COX6B1, CHDH, TACO1, COX11,
NDUFAB1, MTFR1L, NDUFS7, RMDN1, SUPV3L1, NLRX1, MRPL18, ABCB6, EXOG, NDUFB1, MTFP1, NSUN4, COX5B, ACSF2, ALDH7A1, MAOA, ATPAF1, NDUFAF2, DHRS7B, MRPS16, PPIF, ATP5ME, OCIAD1, CAT, TOMM34,
PISD, BCKDK, ETFRF1, LDHB, TMEM65, NTHL1, MRPL1, MRPS31, TIMM17B, CPT2, TIMM9, TRMT10C, NDUFB10, HDHD5, CKMT1A, BNIP3, TFB2M, MIX23, NT5DC2, METTL17, RDH13, MRPL41, MRPL37, FDX2, MRPL57,
GFM2, NDUFA7, ACOT9, FDX1, PRORP, ISCA1, CHCHD5, NDUFC1, TMEM186, COA4, PRDX5, VDAC1, PHB2, ERAL1, IDH3G, CISD2, NUCB2, TOMM22, NARS2, VWA8, SUOX, SOD1, NIPSNAP3B, FAHD2A, GTPBP10,
ISOC2, MRPL14, HIBCH, MTERF4, TIMM8B, EHHADH, PDK3, NDUFS3, MRM1, MRPL48, MRM3, ALDH6A1, MTCH1, BCKDHA, PDHA1, MRPL35, SUCLG1, MTHFD1L, GSTK1, FXN, COMTD1, VDAC3, IDH2, PDE12, PACSIN2,
ACO2, MTFMT, BID, PRDX3, MRPS28, NUDT19, GLDC, OSGEPL1, UQCRC1, FASTKD3, DECR1, SFXN3, COQ8B, FIS1, NADK2, TIMCC, THG1L, ACADM, ATP5F1A, UQCRB, ATPAF2, TOMM7, TIMM10B, NNT, NT5C,
SDHAF3, PMPCB, MRPL21, OXA1L, GOLPH3, NDUFS2, NDUFA6, MPC1, PDSS2, MRPS25, BPHL, SPRYD4, AFG1L, NDUFA8, ABHD10, SLC25A17, ATIC, ENDOG, PRXL2A, MAVS, COX20, IMMT, HADH, MRPL24, SAMM50,
HSPE1, AIFM1, HK1, MRS2, NDUFA11, RBFA, SLC37A4, CYCS, MRPS30, PTRH2, ELAC2, EMC2, MRPL11, SOD2, NDUFA10, LAMC1, TIMM13, MIMS2, SDHD, LONP1, METTL15, TUFM, MALSU1, ACOT13, MRPS14,
HSPA9, MICOS13, MCCC1, DNAJC19, THNSL1, MRPL47, SFXN4, ALDH1B1, ABCF2, BCAT2, MPV17, MRPL46, NDUFB6, NIT2, NGRN, GPD2, NCEH1, NUDT9, MCU, QTRT1, UQCRC2, FASTKD4, PDPR, RPS18, COX5A,
HSDL1, ETHE1, CBR4, SHMT1, OPA3, ARF5, TOP3A, MTRFR, GRSF1, MICU2, GDAP1

Gene set: PMC8101445-mbc-32-475-s003.xlsx-HEK Tim22 KD-Gene Names EPHA3
Study: PMC8101445
